GO term: negative regulation of stress-activated protein kinase signaling cascade
Species: Rattus norvegicus
Database: Gene Ontology annotations
Description: Any process that stops, prevents, or reduces the frequency, rate or extent of signaling via the stress-activated protein kinase signaling cascade.
Identifier: GO:0070303
Synonyms: down regulation of stress-activated protein kinase signaling pathway; down-regulation of stress-activated protein kinase signaling pathway; downregulation of stress-activated protein kinase signaling pathway; negative regulation of SAPK signaling pathway; negative regulation of stress-activated protein kinase signaling pathway; negative regulation of stress-activated protein kinase signalling pathway
Parent terms: is a regulation of stress-activated protein kinase signaling cascade; is a negative regulation of intracellular signal transduction
Regulates: negatively regulates stress-activated protein kinase signaling cascade
Child terms with annotated genes: negative regulation of stress-activated MAPK cascade (10)
Aspect: biological process
Evidence codes: ISO sequence orthology

Genes annotated directly (1):
- Map3k20 (mitogen-activated protein kinase kinase kinase 20): involved in, ISO

Further genes annotated to more specific terms (10):
Dusp10, Foxm1, Foxo1, Gstp1, Igbp1, Myc, Pbk, Ppia, Ppial4d, Qars1
